# negative regulation of viral life cycle

Organism: Rattus norvegicus
Source: Gene Ontology annotations
Aspect: biological process
Evidence codes: IEA electronic annotation; ISO sequence orthology

Any process that stops, prevents or reduces the frequency, rate or extent of viral life cycle.

Genes annotated directly (1):
- Ark2n (arkadia (RNF111) N-terminal like PKA signaling regulator 2N): involved in, IEA; ISO

Genes annotated directly: involved in, ISO (5):
Ppial4d, Csnk2b, Samhd1, Ppia, Hmox1

Further genes annotated to more specific terms (3):
Mx2, Bst2, Trim15

Identifier: GO:1903901
Synonyms: down regulation of viral life cycle; down-regulation of viral life cycle; downregulation of viral life cycle
Parent terms: is a negative regulation of viral process; is a regulation of viral life cycle
Regulates: negatively regulates viral life cycle
Child terms with annotated genes: negative regulation of intracellular transport of viral material (3)
